# GW684941X

Organism: Homo sapiens
Source: Probes & Drugs

Targets (23):
- KDR (kinase insert domain receptor): biochemical pActivity 7.6
- BUB1 (BUB1 mitotic checkpoint serine/threonine kinase): inhibitor; biochemical pActivity 6.18
- GAK (cyclin G associated kinase): inhibitor; biochemical pActivity 6.64
- RIPK3 (receptor interacting serine/threonine kinase 3): inhibitor; biochemical pActivity 5.68
- FLT4 (fms related receptor tyrosine kinase 4): inhibitor; biochemical pActivity 6.08
- AURKB (aurora kinase B): inhibitor; biochemical pActivity 6.09
- DDR2 (discoidin domain receptor tyrosine kinase 2): inhibitor; biochemical pActivity 5.9
- DDR1 (discoidin domain receptor tyrosine kinase 1): inhibitor; biochemical pActivity 6.5
- EPHB6 (EPH receptor B6): inhibitor; biochemical pActivity 5.87
- LIMK2 (LIM domain kinase 2): inhibitor; biochemical pActivity 5.85
- CSNK1D (casein kinase 1 delta): inhibitor; biochemical pActivity 6.4
- TGFBR2 (transforming growth factor beta receptor 2): inhibitor; biochemical pActivity 5.67
- TGFBR1 (transforming growth factor beta receptor 1): inhibitor; biochemical pActivity 5.71
- RET (ret proto-oncogene): inhibitor; biochemical pActivity 6.91
- PDGFRB (platelet derived growth factor receptor beta): inhibitor; biochemical pActivity 6.3
- CSNK1E (casein kinase 1 epsilon): inhibitor; biochemical pActivity 6.0
- AURKA (aurora kinase A): inhibitor; biochemical pActivity 6.07
- RIPK2 (receptor interacting serine/threonine kinase 2): inhibitor; biochemical pActivity 5.98
- SIK2 (salt inducible kinase 2): inhibitor; biochemical pActivity 6.04
- TNK1 (tyrosine kinase non receptor 1): inhibitor; biochemical pActivity 6.21
- FLT3 (fms related receptor tyrosine kinase 3): inhibitor; biochemical pActivity 7.49
- NQO2 (N-ribosyldihydronicotinamide:quinone dehydrogenase 2): inhibitor; biochemical pActivity 7.23
- CDK4 (cyclin dependent kinase 4): biochemical pActivity 6.1
